Cell type: Stromal cell, Embryo
Species: Homo sapiens
Database: CellMarker 2.0
Cell Ontology: CL:0000499
Papers: New era of trophoblast research: integrating morphological and molecular approaches. Human reproduction update 2020 (PMID 32728695)
Tissue: Embryo
Condition: normal

Marker genes (4):
- THY1 (Thy-1 cell surface antigen): review (PMID 32728695)
- VIM (vimentin): review (PMID 32728695)
- HLA-A (major histocompatibility complex, class I, A): review (PMID 32728695)
- HLA-B (major histocompatibility complex, class I, B): review (PMID 32728695)
